Organism: Homo sapiens
Source: miEAA, miRWalk Organs mature

microRNAs (1):
hsa-miR-183-5p

microRNA set: CA1 Region Hippocampal
